# autosomal dominant nonsyndromic deafness 72

Organism: Drosophila melanogaster
Source: Alliance of Genome Resources disease annotations
Evidence codes: IEA electronic annotation

An autosomal dominant nonsyndromic deafness that has material basis in heterozygous mutation in the SLC44A4 gene on chromosome 6p21.

Associated genes (1):
- Ctl2 (Choline transporter-like 2): implicated via orthology, IEA based on SLC44A4 (Hsa)

Identifier: DOID:0080268
Synonyms: autosomal dominant deafness 72; DFNA72; HEARING LOSS, AUTOSOMAL DOMINANT 72; SLC44A4-RELATED CONDITION
Parent terms: is a autosomal dominant nonsyndromic deafness
